Organism: Gallus gallus
Source: Gene Ontology annotations
Aspect: biological process
Evidence codes: IEA electronic annotation; ISS sequence or structural similarity

Genes annotated directly (1):
- NFE2L1 (nuclear factor, erythroid 2 like 1): involved in, ISS PMID:29149604

Genes annotated directly: involved in, IEA (6):
- GPLD1 (glycosylphosphatidylinositol specific phospholipase D1)
- GPR155 (G protein-coupled receptor 155)
- LRP6 (LDL receptor related protein 6)
- OSBPL7 (oxysterol binding protein like 7)
- PTCH1 (patched 1)
- SMO (smoothened, frizzled class receptor)

GO term: cellular response to cholesterol
Any process that results in a change in state or activity of a cell (in terms of movement, secretion, enzyme production, gene expression, etc.) as a result of a cholesterol stimulus.
Identifier: GO:0071397
Parent terms: is a cellular response to sterol; is a response to cholesterol; is a cellular response to alcohol
